# hsa-miR-4428

Organism: Homo sapiens
Source: Harmonizome dataset TargetScan Predicted Conserved microRNA Targets
Set type: microRNA
Association: target gene-microRNA associations predicted using conserved miRNA seed sequences
Measurement: association by computational motif search

Genes (301):
THOC2, EGR3, FBXO22, CKMT2, CCT8, BCDIN3D, TRIP11, NSFL1C, PRRC2B, ZNF644, TULP4, NCBP1, ZCCHC2, ARPP19, SUPT16H, MYLIP, MECP2, TCF4, SYT2, SLC10A7, ZNF264, LSAMP, BRK1, DNAJC24, VPS37D,
FOS, SOCS7, KCNH1, TMLHE, INAVA, CYTH1, SAP30L, RNF157, PHACTR4, CNKSR2, SLCO1C1, DAZAP2, COX7A2L, TP63, MN1, FAM228A, P2RY13, MPZL2, EMC4, SLC26A9, GTF2I, PDS5A, CCDC9B, GREM1, KRR1,
ADGRB1, IER5, RAP1A, CLCC1, SRGAP3, CDAN1, VEGFA, RBFOX3, RNF220, JADE2, HMGB3, PIK3C2G, KLF3, KCNMA1, ABHD10, RP1L1, SEL1L3, OLFML2B, PREP, INO80D, WNK3, TERF2, PCYT1B, CEP135, ZC3H12C,
MIEF1, SAMHD1, HLA-DOA, TNFSF8, BAZ2B, CELSR3, DOCK5, FKBP5, KCTD1, CYP21A2, MAP2K4, NECAP2, CALCR, BMPR2, EYA3, FBXW11, NCOA1, KLHL13, TCEANC2, GOLPH3L, NFATC3, POU4F1, CALM3, ZNF853, RBM47,
CRKL, FUT4, EIF4G3, HYCC2, NRP2, KIAA1328, BSN, XPR1, SSH2, SPRY3, EPOP, EFNB1, CHIC1, KRT79, HDX, SUPT7L, SLAMF6, ZDHHC17, SMARCA5, CDC27, BDP1, HFE, APLP2, SNPH, SLC17A7,
PGCKA1, PBX1, IRS2, PFN2, SEPTIN3, SPRY1, EMILIN2, SART1, PATE1, AGT, SAMD12, CISH, RNF144B, PAK2, KDM5A, VPS39, STC2, DUSP4, CALN1, SORL1, BHLHE40, CALM1, ZNF202, PPP2R3A, NKD1,
SLC16A1, ORC2, ELFN2, KDM7A, NETO1, DDIT4L, HNRNPU, SDHC, TRIM54, FOXK2, SET, PABPC1L2A, CLMN, HEXIM1, ADGRL1, VEZT, PURB, PABPC1L2B, FSTL4, UBE2Q1, AMOTL1, SACK1F, TMEM254, SLC4A8, PCNX1,
REPS2, STK4, RGS9BP, CSNK1G1, KIF3B, UBE2G1, FLOT1, KNG1, ZBTB7A, HOXB8, UBL4B, SF1, MED29, C11orf91, ANGPT2, SLC37A2, UBTD2, ZEB1, XYLT1, PTK7, SMG6, PRR14L, THRA, DCAF10, MPZ,
TRIM40, SLC12A4, ZFP91, SLITRK4, CLVS1, FAM135B, LUZP1, RCOR1, SLC30A7, NANOS1, RABL3, FNDC5, MMP14, SIX3, TNRC6C, HOXB9, SEC61A1, SLC2A1, ZNF385A, CTDSPL2, TPM3, KDM5C, UBE3B, ASH1L, SHROOM4,
MEIS1, ZC3H6, CRB3, RLIM, EPM2AIP1, AGAP1, NCEH1, CANX, CCND2, TBC1D5, GAPVD1, GAB2, CBX5, TSHZ2, PTGS1, TOMM20, PRKAB2, TRIM67, GPR65, ANKRD52, STAMBP, FXR2, NPTX1, ZNF275, SLAIN2,
NPAS3, SHC2, DCP2, SIX4, KIAA0408, ZNF740, KCNE3, LPP, FRMPD4, QSER1, BTBD3, SOX4, ZKSCAN8, BMP8B, PAX8, BCL2L15, CPEB2, CDH6, GNG4, SCN2B, TXLNB, KLF12, NUFIP2, TLN2, SBK1,
YIF1B, FBXW2, PPT2, CPD, BCAP29, SNX27, AAK1, OTULINL, MID1, PPARGC1B, NSD1, RASSF2, ZNRF1, PIP4K2B, PPP1R16B, NLN, KCNN3, SRSF1, FAIM2, GIGYF2, ATXN1L, TSPAN18, HSPA12A, ERC1, BMP8A,
CASK

Link: http://www.targetscan.org/cgi-bin/targetscan/vert_70/targetscan.cgi?mirg=hsa-miR-4428
